Disease: autosomal recessive nonsyndromic deafness 9
Species: Xenopus laevis
Database: Alliance of Genome Resources disease annotations
Description: An autosomal recessive nonsyndromic deafness that is characterized by prelingual onset with usually severe to profound, stable hearing loss and has material basis in mutation in the OTOF gene on chromosome 2p23.
Identifier: DOID:0110535
Synonyms: AUDITORY NEUROPATHY SPECTRUM DISORDER; autosomal recessive deafness 9; AUTOSOMAL RECESSIVE NONSYNDROMIC HEARING LOSS 9; DFNB9; NEUROSENSORY NONSYNDROMIC RECESSIVE DEAFNESS 9; NRSD9
Parent terms: is a autosomal recessive nonsyndromic deafness; is a Auditory Neuropathy
Evidence codes: IEA electronic annotation

Associated genes (2):
- otof.L (otoferlin L homeolog): implicated via orthology, IEA based on OTOF (Hsa)
- otof.S (otoferlin S homeolog): implicated via orthology, IEA based on OTOF (Hsa)
